Organism: Mus musculus
Source: Enrichr library TargetScan microRNA 2017
Set type: predicted targets of a microRNA
Resource: http://www.targetscan.org/

Genes (1998):
A1cf, Aak1, Abcc10, Abcc4, Dcc, Abce1, Abhd10, Abhd15, Abhd17b, Abhd5, Abhd6, Abl2, Ablim1, Abtb3, Acp3, Acrbp, Acsl4, Actl6a, Acvr1b, Acvr1c, Acvr2a, Adad1, Adam22, Adam28, Adam9,
Adamts16, Adamts5, Adamts6, Adamtsl1, Adar, Adarb1, Adarb2, Adat2, Adcy1, Adcy9, Adgrg2, ADH1B, Adk, Adnp2, Adra2a, Adrb1, Adtrp, Aebp2, Afdn, Aff2, Aff4, Afg2a, Aftph, Agfg1, Agpat4,
Agpat5, Agps, Ak2, Ak4, Ak7, Akap13, Akap6, Akr1c6, Aldh1a1, Alg6, Alkal1, Alox5, Alpi, Alpk3, Alppl2, Amd1, Amer1, Ammecr1l, Amt, Anapc1, Anapc13, Angpt1, Ank3, Ankfy1, Ankrd1,
Ankrd12, Ankrd22, Ankrd34a, Ankrd44, Anln, Ano3, Anxa4, Anxa5, Ap1s3, Ap3s2, Ap5s1, Apaf1, Hap1, Apobec4, Apold1, Appbp2, Aqp4, Arfgef2, Arfip2, Arhgap12, Arhgap19, Arhgap24, Arhgap5, Arhgap6, Arhgef26,
Arhgef7, Arid1a, Arid1b, Arid4a, Arih1, Arl4a, Arl4c, Arl5a, Arl8b, Arnt2, Arpp19, Arrb1, Arvcf, Asb4, Ash1l, Asic1, Astn2, Atad2, Atp11a, Atp11c, Atp2c1, Atp2c2, Atp5mc3, Atp6v0a2, Atp6v1c1,
Atp6v1d, Atp8a1, Atp8b1, Atp9a, Atrnl1, Atrx, Atxn1, Atxn7l3, Aurka, Avil, Avpr1a, B3galt6, B3glct, B3gnt2, Bach1, Bach2, Bag4, BAGE, Baiap2l1, Banf1, Bank1, Bbc3, Bbx, Bcat1, Bccip,
Bcl11a, Bcl2l2, Bclaf3, Bcorl1, Bcr, Bend4, Bet1l, BEX5, Bfar, Bhlhb9, Bhlhe40, Bicd2, Bmal1, Bmi1, Bmper, Bmpr1b, Bmpr2, Bnc2, Bnipl, Bpnt2, Bptf, Brap, Brca1, Brd8, Brip1,
Brwd1, Brwd3, Bspry, Btbd19, Btbd7, Btc, Bzw1, C10ORF10, C10ORF105, C10ORF82, C11ORF87, C11ORF91, C12ORF43, C14ORF37, C15ORF38-AP3S2, C16ORF52, C16ORF87, C17ORF64, C18ORF63, C1ORF21, C1ORF216, C1ORF226, C1ORF61, C1qtnf3, C20ORF194,
C22ORF46, C2cd2, C2ORF68, C2ORF72, C3ORF18, C3ORF58, C3ORF70, C4ORF19, C5ORF24, C5ORF30, C5ORF42, C5ORF47, C5ORF51, C5ORF56, C5ORF63, C6ORF62, C6ORF89, C7ORF25, C8b, C8ORF34, C8ORF4, C8ORF46, C9ORF47, C9ORF57, C9ORF78,
Ca13, Cabp7, Cacna1b, Cacna1c, Cacnb3, Cacnb4, Cacybp, Cadm2, Calcb, Calhm2, Camk2d, Camkk1, Camsap2, Camta1, Cand1, Capn2, Capn7, Capstert, Card11, Ca3, Cask, Cast, Cat, Cav1, Cavin2,
Cavin4, Cbfa2t2, Cbln3, Cbr4, Cbx5, Ccdc172, Ccdc198, Ccdc25, Ccdc3, Ccdc32, Ccdc33, Ccdc39, Ccdc6, Ccdc85a, Ccl22, Ccng2, Ccnt2, Ccny, Ccpg1, Ccsap, Ccser1, Cd247, Cd274, Cd276, Cd2ap,
Cd44, Cd47, Cd59a, Cd86, Cd93, Cd96, Cd99l2, Cdc14b, Cdc25b, Cdc42ep3, Cdc50a, Cdc73, Cdcp1, Cdh1, Cdip1, Cdk13, Cdk14, Cdk5r1, Cdk9, Cdkn1b, Cds2, Cdyl, Celf1, Celf4, Cemip2,
Cenpe, Cenpo, Cenpp, Cep43, Cep44, Cep85l, Cep97, Cercam, Cerkl, Cers6, Cert1, CES3, Cfap20, Cfap263, Cfap44, Cfap52, Cfap97, Cfd, Cfl2, Cggbp1, Chd7, Chd9, Chic1, Chm, Chodl,
Chordc1, Chp2, Chrna2, Chst15, Chst3, Chst9, Chuk, Ciao1, Cilk1, Cipc, Clcn5, Clcn6, Cldn1, Cldn11, Cldn18, Cldn23, Cldn8, Clec12b, Clec16a, Clec4d, CLLU1, Clmn, Clmp, Clvs1, Clybl,
Cmtm3, Cmtm4, Cmtr2, Cnga3, Cnksr2, Cnnm3, Cnot4, Cnot6l, Cnpy1, Cntf, Coa7, Cobl, Cobll1, Cog5, Col10a1, Col4a4, Col4a6, Col5a1, Col8a2, COMMD3-BMI1, Copb2, Coq2, Cpeb1, Cpeb2, Cplx1,
Cpm, Cpne3, Cpne5, Cps1, Cpsf7, Creb1, Crebbp, Crebrf, Creg2, Cript, Crkl, Crppa, Csf2rb, Csgalnact1, Csmd3, Csnk1g1, Cspg5, Csrnp3, Cst9, Ctcfl, Scp2, Ctla4, Ctnnd1, Ctns, Ctps1,
Ctse, Cttnbp2nl, Cul5, Cux1, Cwc15, Cx3cl1, Cx3cr1, Cxcl12, Cxcl13, Cxcl16, Cxcl9, Cxcr1, CXORF57, Cyb5d1, Cybb, Cyld, Ahrr, Cyp1a1, Cyp26b1, Cyp4v3, Cyp7a1, Cysltr2, Cyth3, Daam1, Dach1, Dact1,
DAZ1, DAZ2, DAZ3, DAZ4, Dazl, Dbh, Dbt, Dcaf10, Dcaf12l1, Dcaf12l2, Dcaf17, Dcdc2a, Dck, Dclk1, Dcp1a, Dcph1, Dctn2, Dctn4, Dcun1d1, Dcun1d3, Dcun1d5, Dcx, Ddah1, Ddhd1, Ddit4l,
Ddx3x, Ddx3y, Ddx47, Dek, Dennd10, Dennd1b, Dennd5a, Dennd5b, Dera, Desi2, Dgke, Dhcr24, Dhx35, Dhx40, Dido1, Dip2c, Dkk1, Dkk2, Dkk3, Dlg2, Dlx6, Dmd, Dmrta2, Dnah8, Dnajb1,
Dnajc25, Dnajc27, Dnajc30, Dnajc6, Dnmt3a, Dntt, Dock2, Dock4, Dock5, Dok6, Dop1a, Dpagt1, Dph3, Dph6, Dpm1, Dpp10, Dpp4, Dpp6, Dpy19l1, Dpy19l4, Dpysl3, Dscc1, Dthd1, Dynap, Dync1li2,
Dync2h1, Dynlt3, Dyrk1a, E2f7, Eaf1, Eda2r, Ednra, Ednrb, Eea1, Eef2k, Efhc2, Efna2, Efr3a, Efr3b, Egr1, Ehhadh, Ehmt1, Eid1, Eif1ax, Eif2ak1, Eif4e, Eif4e3, Elac1, Elf1, Ell2,
Elmod1, Eloc, Eml6, Enah, Enpp4, Entpd1, Epb41l4b, Epb41l5, Epha10, Epha3, Epha5, Ephb2, Epn2, Eps8, Eral1, Erap1, Erbb4, Erbin, Erc2, Ercc4, Ereg, Ergic1, Erlec1, Ermn, Erp44,
Esr1, Esrp1, Esrp2, Esrrg, Etv1, Evi5, Exoc6, Eya4, F13b, F2r, F2rl2, Fads2, Fam114a1, Fam120aos, Fam124b, Fam169b, Fam199x, Fam216b, Fam217b, Fam241a, Fam76b, Far1, Fastkd2, Fbln5, Fbn1,
Fbxl19, Fbxl3, Fbxl7, Fbxo28, Fbxo3, Fbxo30, Fbxo32, Fbxo40, Fbxo41, Fbxo45, Fbxw11, Fcer1a, Fchsd2, Fezf1, Fgf12, Fgf2, Fgf3, Fgfr1op2, Fhad1, Fhl1, Fibin, Fli1, Flrt2, Flt1, Fmn1,
Fmn2, Fmr1, Fndc3a, Fndc3b, Fndc5, Fnip1, Fosl2, Foxa1, Foxj3, Foxn2, Foxn3, Foxo3, Foxp1, Foxp2, Fpgt, FPGT-TNNI3K, Fras1, Frmd4b, Frmd6, Frmd8, Frmpd2, Frmpd4, Fsd1l, Fstl1, Rufy3,
Fzd2, Fzd4, Fzd5, G2e3, G3bp2, G6pc1, Gabbr1, Gabpa, Gabrb2, Gabrb3, Gabrd, Gabrg2, Gabrp, Gadd45b, Galnt13, Galnt4, Gapvd1, Gata3, Gata6, Gbgt1, Gcc1, Gchfr, Gcnt2, Gcsam, Gdap2,
Gde1, Gdpd1, Gdpd5, Get4, Ggcx, Ggps1, Ggt7, Ghsr, Gid4, Gigyf2, Gins3, Git2, Gja3, Glce, Gli3, Glra3, Gls, Glyatl3, Glyr1, Gmfb, Gmnc, Gnai3, Gnaq, Gnpda2, Gnpnat1,
Gnptg, Golga3, GOLGA6A, GOLGA6D, Golgb1, Golph3l, Golt1b, Gp2, Gpcpd1, Gpd2, Gpr137c, Gpr180, Gpr68, Gpr82, Gpr88, Gprin3, Gpx8, Grem1, Gria1, Gria2, Gria3, Grin2a, Grm5, Grm6, Grpel2,
Gstt1, Gtf2e1, Gucd1, H2bc21, H3f3b, H6pd, Hacd3, Hao1, Hapln1, Hba-a1, Hdac2, Hdac8, Hectd3, Hells, Helz, Hemk1, Herc4, Heyl, Hgd, Hhla1, Hipk1, Hk1, HLA-DMA, Hltf, Hmbox1,
Hmgb1, Hmgn3, Hmx1, Hnf1a, Hnrnph3, Cpd, Hook1, Hook3, Hoxa4, Hoxb3, Hoxc5, Hpcal1, Hrct1, Hrh3, Hs2st1, Hs3st5, Hs6st1, Hsd17b4, Hspa12a, Hspa4l, Hspbp1, Hsph1, Htr3a, Hycc2, Id4,
Idh3a, Ids, Ifng, Ifnlr1, Ift74, Igdcc4, Igf1r, Igf2bp2, Igsf11, Igsf9b, Ikzf2, Ikzf4, Il13ra1, Il17a, Il17rd, Il18r1, Il1rap, Il20, Il22ra1, Il24, IL26, Il36rn, Il6st, Impa1, Ino80,
Ino80d, Insl6, Insr, Ints6l, Ip6k1, Ipcef1, Ipmk, Ipo5, Iqcj, Iqgap1, Irag1, Irf1, Irf2bp2, Irf6, Irgq, Irs1, Isl1, Ism1, Isy1, Itch, Itga2, Itgb2, Itgb3, Itgb8, Itm2c,
Itsn2, Ivns1abp, Jade1, Jade3, Jazf1, Jcad, Jmy, Josd1, Jph3, Jrkl, Kat2a, Katnal1, Kbtbd8, Kcna1, Kcna2, Kcna4, Kcna6, Kcnab1, Kcnc1, Kcnc2, Kcnd1, Kcnd2, Kcne3, Kcnh2, Kcnh3,
Kcnh7, Elk3, Kcnj13, Kcnj16, Kcnk1, Kcnk6, Kcnma1, Kcnq3, Kcnq4, Kcnq5, Kcnt1, Kctd10, Kctd12, Kctd21, Kctd7, Kdelr2, Kdm3a, Kdm5a, Kera, KIAA0040, KIAA0408, KIAA1147, KIAA1211, KIAA1217, KIAA1522,
Kif14, Kif1a, Kif1b, Kif21a, Kif3a, Kit, Kitl, Klf13, Klf4, Klhdc1, Klhdc2, Klhdc7a, Klhl20, Klhl24, Klhl28, Klhl3, Klhl4, Kmt5a, Kpna1, Kpna4, Kpna6, Kprp, Kras, Krcc1, Krit1,
Krr1, Krt33b, Krt40, Krtap11-1, KRTAP20-3, Krtap3-1, KRTAP4-12, Krtap4-7, Krtap4-8, Krtap4-9, Ksr1, Ksr2, L2hgdh, L3mbtl4, Lacc1, Lamb3, Lamp2, Lamp5, Lancl1, Larp1b, Lats2, Lcor, Lcorl, Ldb2, Ldlrap1,
Letm1, Letm2, Lgalsl, Lgi4, Lgr6, Lgsn, Lhfpl1, Lif, Lifr, Limk1, Lims1, Lin28b, Lin52, Lman1, Lmx1a, Lnx1, Loxl4, Lpcat2, Lpp, Lrat, Lratd1, Lrch1, Lrp12, Lrp6, Lrpap1, Lrrc15,
Lrrc19, Lrrc58, Lrrc8b, Lrrtm3, Lrrtm4, Lsamp, Lsm12, Luc7l3, Lypd4, Lypd6, Lyplal1, Lysmd3, Lztfl1, Lzts3, Macc1, Macrod2, Magi2, Majin, Mamdc2, Maob, Map1b, Map2k3, Map4, Map6, Map6d1,
Mapk1, Mapk14, Mapk9, Mapre2, Marchf1, Marchf3, Marcks, Mark1, Mast4, Mat1a, Mat2a, Matn1, Matn2, Mavs, Max, Maz, Mbnl2, Mbnl3, Mcc, Mcf2, Mcf2l, Mctp2, Mcu, Mdfic, Mdm4,
Meak7, Med13, Med21, Med9, Mef2a, Megf10, Meox1, Mesd, Mest, Mettl14, Mettl8, Mfap3, Mfap3l, Mgat4a, Mib1, Micu3, Mier3, Mims1, Mink1, Mitf, Mknk1, Mkx, Mlf1, Mlf2, Mlip,
Mllt6, Mlxipl, Mmgt1, Mms22l, Mnat1, Mob1b, Mgat2, Mon2, Mpo, Mpp2, Mpp7, Mpped2, Mprip, Mpzl2, Mrap2, Mrc1, Mrpl17, Mrpl48, Mrps30, Mrtfb, Ms4a1, Ms4a7, Msantd2, Msl2, Msx2,
Mtcl1, Mtcl3, Mtf1, Mtf2, Mthfs, Mtmr10, Mtmr12, Mtmr9, Mtpn, Mtrf1, Mtss1, Mturn, Mtx2, Muc15, Muc20, Mxd1, Mybl1, Mycl, Mylk, Myo19, Myo5b, Myrip, Mzt1, N4bp2l1, N4bp2l2,
N4bp3, Naa38, Nacc2, Nadk2, Nampt, Nanp, Nap1l2, Napepld, Nav3, Nbr1, Nceh1, Nck2, Nde1, Ndfip2, Ndp, Ndrg4, Ndufa10, Ndufa6, Ndufaf7, Ndufb4, Nebl, Nedd4, Nedd4l, Negr1, Nell2,
Nfat5, Nfatc3, Nfe2l1, Nfkbiz, Nfx1, Nfyb, Nhej1, Nhlh2, Nhs, Nicn1, Nin, Nipa1, Nipa2, Nipsnap1, Nlgn2, Nmd3, Nmnat2, Nmur2, Nnt, Nodal, Notch2, Nova1, Npat, Npnt, Nr1i3,
Nr2c1, Nr4a2, Tec, Nr4a3, Nr5a1, Nr5a2, Nrcam, Nrep, Nrg3, Nrip1, Nrsn1, Nrxn1, Nsd2, Nt5c2, Nt5e, Ntrk2, Nts, Nucks1, Nudcd1, Nudt19, Nudt21, Nudt8, Nuf2, Nufip2, Nup50, Nus1,
Nxpe3, Nxph3, Nxt2, Obi1, Odam, Oga, Olig1, Olig2, Onecut2, Opalin, Id3, Or2c1, Orc3, Orc4, Ormdl3, Osbp, Osbpl6, Otud3, Otulin, Oxct1, Oxr1, P2ry13, Pabir3, Padi4, Paip2,
Pak3, Pak5, Palld, Pank1, Pappa, Paqr4, Pard6b, Parm1, Pars2, Parva, Pawr, Pax6, Pbrm1, Pbx1, Pcbp2, Pccb, Pcdh11x, Pcdh15, Pcdh7, Pcdha1, Pcdha10, Pcdha11, Pcdha12, Pcdha2, Pcdha3,
Pcdha4, Pcdha5, Pcdha6, Pcdha7, Pcdha8, Pcdha9, Pcdhac1, Pcdhac2, Pcdhb13, Pcdhb2, Pcdhb3, Pcgf3, Pcgf5, Pclo, Pcmtd1, Pcnp, Pcsk5, Pdcd6ip, Pde10a, Pde11a, Pde3b, Pde4d, Pde7a, Pdgfc, Pdgfd,
Pdgfra, Pdk3, Pdlim5, Pds5a, Pdxp, Pdyn, Pdzd2, Peg3, Peli2, Per3, Pex5l, PF4V1, Pfdn1, Pfdn4, Pfkfb3, Pgm2, Pgr, Pgrmc2, Phactr2, Phc1, Phc3, Phf20, Phf20l1, Phf21a, Phf24,
Phf6, Phf8, Phlpp1, Phospho1, Pi15, Pi4k2b, Pianp, Piezo2, Pik3c3, Pik3r1, Pink1, Pip4k2a, Pipox, Pirt, Pja1, Pja2, Pkdcc, Pkia, Pak1, Pkp2, Pla2g4f, Plaat5, PLAC4, Plcb1, Plcxd3,
Pld1, Pld5, Plek, Plekha1, Plekhb2, Pls3, Plscr4, Plxdc1, Plxna4, Plxnc1, Pml, Pnma8b, Pnn, POC1B-GALNT4, Pof1b, Poldip2, Poldip3, Polr2d, Pop5, Pou2af1, Pou2f1, Ppil2, Ppm1a, Ppm1b, Ppp1ca,
Ppp1r14d, Ppp1r2, Ppp2cb, Ppp2r1b, Ppp2r2d, Ppp2r5c, Prdm1, Prickle1, Prickle2, Prkaa1, Prkaa2, Prkab2, Prkacb, Prkar2b, Prkch, Prkci, Prkd3, Prlr, Prpf38b, Prpf4b, PRR23B, Prr5l, Prrc1, Prrg4, Prss23,
Prtg, Psapl1, Psd2, Psd3, Psma2, Psma3, Psmd9, Ptar1, Ptbp2, Ptch1, Ptchd1, Pten, Ptger3, Ptgfr, Ptgr3, Ptgs2, Ptp4a1, Ptpn14, Ptprc, Ptpre, Ptprf, Lars1, Ptprj, Ptprm, Pum1, Pum2,
Purb, Pwwp2a, Pxdn, Pxmp4, Pyy, Qki, Qser1, Qsox2, Rab10, Rab11a, Rab11fip4, Rab18, Rab27b, Rab28, Rab2a, Rab3b, Rab3gap2, Rab5a, Rab6b, Rabep1, Rabl3, Racgap1, Rad23b, Rala, Ralbp1,
Ralgapb, Ralgps1, Ralgps2, Ramp1, Ran, Ranbp2, Rap1b, Rap1gap2, Rap1gds1, Rapgef4, Rapgef5, Rarb, Rasal2, Rasgef1a, Rassf2, Rassf8, Raver2, Rbak, Rbbp5, Rbl2, Rbm15b, Rbm20, Rbm39, Rbm45, Rbm8a,
Rbms1, Rbmx2, Rc3h1, Rc3h2, Rcan2, Rcbtb2, Rcc2, Rcl1, Rcn2, Rcor1, Rcor3, Rd3, Rdh10, Reep1, REG1A, Relch, Repin1, Reps2, Resp18, Rest, Retreg3, Retsat, Rfesd, Rfk, Rfx3,
Rfx4, Rfx5, Rfx7, Rgs18, Rgs4, Rgs7, Rgs7bp, Rhag, Rhbdl3, Rhob, Rhobtb3, Rhoq, Ric8b, Rictor, Rimkla, Rims1, Rmdn1, Rmnd5a, Rmp64, RNASE2, RNASE7, Rnd2, Rnf111, Rnf13, Rnf24,
Rnf40, Rnft1, Robo1, Robo2, Rora, Rpa1, Rpain, Rpgr, Rpl22, Rpp25, Rps6ka6, Rragd, Rrm2b, Rs1, Rsbn1, Rsl24d1, Rspo2, Rsrc2, Rsrp1, Rtl3, Rtn3, Rufy2, Rundc3b, Rwdd4a, Sacs,
Samd12, Samd5, Samtor, Sash1, Saxo2, Sbno1, Scaf11, Scai, Scamp1, Scfd2, Scg3, Sclt1, Scn3a, Scn8a, Scoc, Scrg1, Scrn3, Sdc1, Sdhaf1, Sdk1, Sdk2, Sec13, Sec14l1, Sec16a, Sec22c,
Sec23ip, Sec24a, Secisbp2l, Seh1l, Sel1l, Sema3d, Sema6a, Sema7a, Senp2, Senp5, Senp6, Senp7, Sephs2, Septin11, Septin7, Septin8, SERF1A, SERF1B, Serinc1, Serinc5, SERPINB4, Serpine1, Sesn1, Sestd1, Setbp1,
Setd7, Sf3a3, Sfmbt2, Sft2d3, Sftpb, Sgcd, Sgk1, Sgo1, Sgsm2, Sh2d1a, Sh2d5, Sh3kbp1, Sh3pxd2a, Sh3pxd2b, Sh3rf1, Sh3rf2, Sh3tc2, Shisa6, Shisa9, Shroom3, Sidt2, Sim2, Sin3b, Sirt3, Six1,
Ski, Skil, Skp1, Slain1, Slain2, Slc11a2, Slc12a6, Slc15a4, Slc16a6, Slc16a9, Slc17a4, Slc17a6, Slc17a8, Slc18b1, Slc19a2, Slc1a2, Slc23a1, Slc24a1, Slc24a2, Slc26a4, Slc27a6, Slc29a2, SLC2A14, Slc2a2, Slc2a3,
Slc30a10, Slc30a4, Slc30a5, Slc30a6, Slc35b2, Slc35b4, Slc35d1, Slc35f1, Slc35g1, Slc38a1, Slc38a7, Slc39a14, Slc39a9, Slc44a1, Slc45a3, Slc46a1, Slc4a4, Rft1, Slc52a3, Slc5a12, Slc6a16, Slc6a20b, Slc6a7, Slc72a1, Slc7a11,
Slc7a14, SLCO1B1, SLCO1B3, Slit1, Slitrk4, Slitrk6, Smad1, Smad2, Smad4, Smad5, Smap1, Smarca1, Smc6, Smcr8, Smg7, Smpd3, Snn, Snrnp27, Snrnp48, Snrpa1, Snrpc, Snx16, Snx18, Socs4, Socs5,
Sorbs1, Sorbs2, Sos1, Sostdc1, Sox1, Sox10, Sox11, Sp4, Sp7, Sp8, Sparc, Spata2, Spata22, Spata6, Spcs3, Spdl1, Spdyaos, Sphk1, Spin1, Spin4, Spock1, Spock3, Spon2, Spred2, SPRR2A,
Spry2, Spry3, Spty2d1, Src, Add1, Srek1ip1, Srfbp1, Srgap2, Srgap3, Srl, Srpk2, Srsf12, Srsf2, Sstr2, ST20-MTHFS, St3gal2, St8sia2, Stac2, Stag2, Stard13, Stc1, Steap2, Steap3, Stim2, Stimate,
Stk24, Stk33, Stk39, Stmn3, Strbp, Stx17, Stxbp5, Styx, Suco, Sult4a1, Sumf1, Sumo1, Sumo2, Sun1, Supt7l, Suv39h1, Sv2b, Svep1, Syn2, Synpo2, Synpr, Sypl1, Syt1, Syt11, Syt14,
Syt6, Syt7, Sytl2, Syvn1, Taf1b, Taf4b, Tafa2, Taldo1, Tanc2, Taok1, Tapt1, Tardbp, Tasor2, Tasp1, Tatdn2, Tbc1d15, Tbc1d19, Tbc1d5, Tbca, Tbl1xr1, Tbl2, Tc2n, Tcea1, Tceal6, Tcerg1,
Tcf21, TCP10L2, Tdg, Tdo2, Tecpr2, Tenm1, Tenm4, Tent2, Tent4b, Tent5c, Tent5d, Tes, Tex2, Tex261, Tfam, Tfap2b, Tfap2c, Tfb2m, Tfcp2l1, Tfdp2, Tfec, Tgoln2, Thap2, Thbs1, Themis,
Tiam1, Tigd2, Timcc, Timp3, Tktl2, Tln2, Tm4sf4, Tmco1, Tmed10, Tmem106b, Tmem121b, Tmem129, Tmem132b, Tmem14a, Tmem177, Tmem179, Tmem182, Tmem183a, TMEM183B, Tmem184a, Tmem196, Tmem207, Tmem209, Tmem243, Tmem245,
Tmem250, Tmem26, Tmem260, Tmem263, Tmem44, Tmem47, Tmem53, Tmem65, Tmem87a, Tmem94, Tmod2, Tmpo, Tmprss11b, Tmprss3, Tmsb4x, Tmub2, Tmx1, Tmx3, Tnfaip2, Tnfsf10, Tnfsf15, Tnks2, Tnn, Tnpo1, Tnpo2,
Tnrc6b, Tns4, Tom1l2, Tomm20, Tomm34, Tor1b, Tox, Lcp1, TP63, Tpm3, Tpm4, Tppp, Tprg1l, Traf6, Trak1, Trarg1, Trerf1, Trhde, Trim16, TRIM16L, Trim2, Trim23, Trim25, Trim29, Trim33,
Trim36, Trim37, Trim46, Trim67, Trio, Triobp, Triqk, Trmt9b, Trp53inp1, Trpa1, Trpc1, Trpm7, Trps1, Trpv2, Tsg101, Tshz1, Tshz3, Tsnax, Tspan4, Tspan7, Tspan9, Tspoap1, Ttc14, Ttc19, Ttc23,
Ttc28, Ttc33, Ttc39c, Ttpal, Tuba4a, Tubgcp3, Tusc3, Tut1, Tvp23b, TVP23C, Txlna, Txlnb, Txlng, Txndc16, Txnrd3, Tyw2, Ubc, Ube2a, Ube2d3, Ube2h, Ube2k, Ube2l3, Ube2o, Ube2q2, Ube2ql1,
Ube2r2, Ube2w, Ube3a, Ubiad1, Ubl3, Ubr3, Ubr4, Ubr7, Ubxn2b, Ufl1, Ugcg, Uggt1, Uhmk1, Ulk1, Umodl1, Unc13c, Unc5c, Usf3, Usp12, Usp13, Usp14, Usp25, Usp31, Usp33, Usp37,
Usp45, Usp46, Usp9x, Utrn, Uvrag, Vamp2, Vangl1, Vav3, Vcan, Vcpip1, Vgll3, Vgll4, Vma21, Vmp1, Vnn1, Vps13a, Vps13c, Vps26a, Vps26c, Vps35, Vps36, Vps37c, Vps4a, Vta1, Vti1a,
Wac, Wars1, Wasf2, Wasf3, Washc4, Wasl, Wdfy3, Wdhd1, Wdpcp, Wdr33, Wdr37, Wdr4, Wdr44, Wdr47, Wdr7, Wdtc1, Wfdc3, Wipf1, Wnk3, Wnt2b, Wnt7b, Wrn, Wwp1, Wwtr1, Xiap,
Xk, Xkr4, Xkr5, Xpr1, Xrra1, Yaf2, Yes1, Ykt6, Ypel2, Ythdc1, Ywhaq, Zbbx, Zbtb11, Zbtb35, Zbtb39, Zbtb40, Zbtb41, Zbtb44, Zbtb46, Zbtb47, Zbtb5, Zbtb6, Zbtb8a, Zc3h10, Zc3h12b,
Zc3h12c, Zc3h12d, Zc3h6, Zcchc3, Zcchc7, Zdhhc15, Zdhhc17, Zdhhc2, Zdhhc6, Zdhhc8, Zfand6, Zfp182, Zfp217, Zfp3, Zfp354c, Zfp36l2, Zfp37, Zfp42, Zfp46, Zfp507, Zfp532, Zfp608, Zfp641, Zfp652, Zfp91,
Zfyve16, Zhx3, Zic1, Zkscan8, Zmym2, ZNF251, ZNF264, ZNF275, ZNF282, ZNF558, ZNF585B, ZNF648, Znfx1, Znrf1, Znrf2, Sp2, Zscan30, Zxdc, Zzef1

Set: mmu-miR-300
